# NONHSAG027789

Organism: Homo sapiens
Source: miEAA, NPInter mature

microRNAs (9):
hsa-miR-1298-5p, hsa-miR-154-3p, hsa-miR-5688, hsa-miR-495-3p, hsa-miR-758-3p, hsa-miR-370-3p, hsa-miR-493-5p, hsa-miR-543, hsa-miR-6893-3p
